# negative regulation of peptidyl-lysine crotonylation

Organism: Xenopus tropicalis
Source: Gene Ontology annotations
Aspect: biological process
Evidence codes: IBA biological aspect of ancestor

Any process that stops or reduces the rate of crotonylation of a lysine residue in a protein.

Genes annotated directly (1):
- cdyl (chromodomain Y like): involved in, IBA

Identifier: GO:0120094
Parent terms: is a negative regulation of protein modification process; is a regulation of peptidyl-lysine crotonylation
Regulates: negatively regulates peptidyl-lysine crotonylation
